Gene set: WP_LDLRAD4_INTRONIC_SNP_EFFECT_ON_COVID_PATIENTS
Species: Homo sapiens
Database: MSigDB 2026.2.Hs, WikiPathways
Description: LDLRAD4 intronic SNP effect on COVID patients
Exact source: WP4904

Members (7):
- ATG16L1 (autophagy related 16 like 1)
- LDLRAD4 (low density lipoprotein receptor class A domain containing 4)
- NEDD4 (NEDD4 E3 ubiquitin protein ligase)
- PMEPA1 (prostate transmembrane protein, androgen induced 1)
- SMAD2 (SMAD family member 2)
- TGFBR1 (transforming growth factor beta receptor 1)
- TGFBR2 (transforming growth factor beta receptor 2)
